Organism: Homo sapiens
Source: miEAA, NPInter mature

microRNAs (10):
- hsa-miR-147a
- hsa-miR-202-3p
- hsa-miR-3074-3p
- hsa-miR-384
- hsa-miR-4277
- hsa-miR-4282
- hsa-miR-4298
- hsa-miR-449c-3p
- hsa-miR-450b-3p
- hsa-miR-769-3p

microRNA set: CD300LB
